Organism: Homo sapiens
Source: Rat Genome Database Pathway Ontology annotations
Evidence codes: ISO sequence orthology

Genes annotated directly (1):
- STXBP1 (syntaxin binding protein 1): ISO PMID:8247129

Pathway: synaptic vesicle exocytosis - neurotransmitter release pathway
Release of neurotransmitters is mediated through the exocytosis of neurotransmitter-filled synaptic vesicles. Synaptic vesicle trafficking cycle is composed of a number of steps that culminate in calcium-triggered fusion and release.
Identifier: PW:0000405
Parent terms: is a synaptic vesicle cycle pathway
